CDX2 (caudal type homeobox 2)
Homo sapiens, ChEA3 tissue library, pancreas

Content: genes co-expressed with the factor in samples of this tissue

Co-expressed genes (300):
GUCA1A, GAL3ST3, RP11-350D17.3, MFAP2, GPC3, UGT3A2, URAD, MACROH2A2, QPRT, FOXA1, SPMIP5, TSPAN6, MDK, PMEL, CKB, TMSB15A, UGT3A1, TMEM98, HEPH, GATA6, TMEFF1, ISX, RNASEH1P1, COL26A1, LYPD6B,
SINHCAF, MARCKSL1, AC009133.22, GATA4, TEAD2, RCN2, CCDC160, WFIKKN1, AC090774.2, MEX3A, CPXM1, SSC4D, RNASEH1P2, CD24, SLC7A3, ARSL, HHEX, AMHR2, TAC3, MYCN, SBK1, APOE, RBM46, CLDN6, PITX2,
SULT1E1, TMEM185A, TRPC4, FZD7, CD276, MLLT11, CBX2, CCKBR, ANXA13, ADAMTS16, FIGNL2, GYG2, ZCCHC12, VRTN, PRSS35, FGFR2, ACSS3, NREP, F2, ZNF385B, PLPPR3, NIPSNAP1, SULT1C4, ART5, FBLN1,
TGIF2, CENPV, SHD, LEFTY2, SVOPL, EMID1, DDAH2, VWCE, KDM6A, IGLON5, EFNA4, LAMA1, GPRIN2, ZC4H2, HMGCS2, GPC2, REEP6, CRYM, ADAMTS7, LIN28A, ITLN2, SMO, CCNB1IP1, SLN, FBN3,
AC104131.1, ZNF764, TUBB4A, IGDCC3, MTTP, FAM162B, TYRO3, ARID3B, IDH2, PDE9A, DUSP9, LYPD6, ZNF738, PURG, MEP1A, AMBP, PCDHGB4, ABCC6P1, HNRNPA0, RIMS4, PTPN5, CYP4X1, EFS, CRISPLD1, SMTNL2,
GNRH2, ST6GALNAC3, OTX2, SYTL5, CTXN1, SLC2A8, CDH2, PRR5-ARHGAP8, SLC39A2, CPN1, TMEM200B, SMARCB1, ZNF703, CSRP2, MCRIP2P1, EGFL6, NTF3, BCL7A, SOX11, LRRC1, FZD2, GLYATL1, VTN, GPRC5C, FRAT1,
KLHL13, PAPSS1, EFNB2, TMEM35A, ID2, SSBP3, IGF2BP1, SP8, HABP2, DIPK2A, RP11-468N14.09, BAMBI, RHOU, PKP2, HNRNPLL, GLYATL2, ADH5, SEMA6A, RAB11FIP4, PCDHB2, H1-1, ARID3A, TUBB2B, RP11-746M1.2, DBN1,
PLCD1, CTPS2, HYAL2, C1orf185, SCUBE3, CKAP4, RAMP1, SALL4, COL4A5, ZFP36L2, RS1, LDHB, CDK2, DOK4, SLC2A14, HIC2, COL4A6, NNAT, SLC2A3, PTN, UPK3A, APOA1, LYPLA2, SMIM10L2B, CLDN19,
FBXO2, ADAMTS19, CTNNBIP1, SERPINF2, NLGN4X, CA14, BDH2, AMOT, KHDRBS2, CASP6, GALM, SLC35A2, NXPH2, KEL, COL2A1, LGALS3, LHFPL1, SMIM10L2A, HNRNPA1, C20orf96, LIN28B, NHERF1, LRRN1, VIL1, APELA,
KDM5B, ELAVL1, RCOR2, CADM4, PPFIBP2, LRRC4B, PHGDH, HMGN1, MPST, EXTL2, PON2, SLC30A10, NINL, RP11-83M16.4, TDO2, FAM131B, PAQR8, RPL37P15, IDH1, PFN1P12, KLHDC8B, KRAS, ID3, GLB1, DLL1,
EPCAM, MAGED1, HDAC2, CCDC8, ITM2C, CLIC6, PARD6G, CIB2, RNF5, ADAM18, ROR2, VPS37D, HTR1E, CTD-2005D20.1, MAGEA7P, RARB, CHST13, PRMT2IP, CDH17, AFP, PDE11A, RP3-363L9.1, BIN1, TMEM47, CUX2,
PCDH15, CEBPA, ASH2L, HOXA1, CRABP1, DBNDD1, ANKS1A, IGSF3, SPHK2, ADGRA3, CNN3, TMED9, MID1IP1, TRABD2B, FMO4, MMP15, GPR160, ETF1P1, MYF6, DPY19L3, RAB34, HPDL, A4GNT, FREM2, TMEM92
